Organism: Homo sapiens
Source: ChEA3 tissue library, adipose
Content: genes co-expressed with the factor in samples of this tissue

Co-expressed genes (300):
GABRP, ZNF556, REXO1L1P, CALB1, HAP1, HHLA1, FUT3, SCGB3A2, HMGB1P39, C13orf42, ABHD12B, RP11-240B13.2, PCDH11Y, CCDC27, CA5A, HHLA2, NOS1, LRRK1, MROH7, CFAP74, HAMP, SFTPB, CFAP54, CEACAM22P, MAST1,
SULT1B1, CYSLTR1, RP11-231P20.2, MYT1L, SLC35E3, MUC17, PTGES3L, ITIH6, SH2D3A, ATP9B, MTCO1P1, FSIP2, RP1L1, RP11-566K19.12, ASTN2, ORC4, TMEM182, CCDC150, PCSK5, SULT2A1, ATXN3, KCNA7, AC009299.4, STRC, HRG,
C4orf36, NADSYN1, ACBD7, POU2AF1, AC110926.4, MOBP, ADAMTSL3, CFAP92, DAND5, LRTOMT, PCDH11X, CATSPERG, IZUMO2, BCL2L15, RP11-624J6.2, KPNA5, CASP14, TBC1D8B, AL023806.1, RNFT2, OPHN1, MAS1, CHST9, TERB1, RASEF,
UTS2B, ZNF620, GOLGA6L7, PACRGL, NIBAN3, MDS2, CACNG8, SLC13A5, RHBG, MORC4, RP5-1000K24.2, SLC19A4P, TCF23, OR7D2, TMEM45A, CTC-539A10.7, ZNF554, AL356289.1, GSG1, SLC26A8, RIMS2, CYP8B1, GPR82, SLC27A5, DAO,
MIPOL1, GABRB2, VSIG1, FTO, HTR1D, OLA1P3, RP11-382D8.5, ZNF774, COX6B2, FAM221B, GOLGA6L1, BLOC1S6, FRK, MUC4, SPC25, RP11-702C7.2, RP11-153I24.5, PRR19, MAP3K15, TMEM212, HERC2P8, ZKSCAN3, HERC2P5, CTB-134H23.3, BCL2L14,
MTND5P19, CFAP97D1, P2RX5-TAX1BP3, IYD, SGSM1, SLCO1A2, AL354828.1, RSPH10B2, HELB, SRRM1P3, MAB21L3, C12orf76, C2CD3, ZNF793, PGM5P2, SLC44A3-AS1, SPATA31A7, MCF2L2, IDO2, RPL39L, SPIRE2, SLC6A20, ZNF716, KIAA1328, FAR2P1,
B3GALT5, ADAM3A, POU3F4, IGHVII-30-43, CHRNB4, MUC12, SIAH3, OTOG, FAM228B, ELOCP33, AGBL1, LRRC57, MPIG6B, ZNF665, GNRHR2, PARP15, NEDD4, AGBL4, SLC9A4, MTND2P12, RP11-153M7.3, KIF6, LRRD1, OR7E94P, GNG4,
RP11-331G2.6, DPYSL5, ZDHHC22, TSPAN10, FAM227A, SLC28A2, TLCD3B, TMEM116, ADAM29, MORN3, SCN2B, SLC12A3, KLK10, OR4A14P, RP11-93M12.1, ZNF713, XKR9, TMEM52B, LMX1B, TFAP2D, ADGRF1, PCDHA9, ANKRD36BP2, PSG2, HYDIN,
UNC80, NCMAP, L2HGDH, KCNJ9, RP11-797H7.1, ORC6, LIN28A, NOS2P3, ZNF519, ST8SIA2, NR1I3, PTCHD1, PRR23B, RPAP2, LDHBP1, MUC3A, CDHR4, C2orf81, DCDC1, LYPD5, WFDC1, SLC5A5, CCDC125, PDE4C, TNFRSF9,
POU5F1, STK33, CACNA1F, RP11-432M8.5, FAM241A, ZC3H12D, PRR27, PROM2, CLNK, FAM169BP, GOLGA6L6, RPS6P20, CTD-2521M24.4, AC092933.4, PLEKHD1, SPIB, CYP2B6, ELMOD1, PLEKHS1, MUCL3, MTND5P35, KCNJ6, RP11-823P9.3, SPACA6, HYKK,
AC111200.2, MTND5P1, GPR12, AC012513.4, ST8SIA5, C3P1, AP1S3, RTBDN, STAC2, GFI1B, GPX5, VWA3B, NPAP1P4, DBF4B, CIMIP5, RP11-169L17.3, KIR3DX1, KCNK10, ZNF365, SV2C, AP005901.1, HYPK, POU6F2, KLHL33, ANKLE1,
EYA3, RP11-404K5.2, GRM4, S100A7A, TDRD12, SLC6A11, DUOX2, GABRQ, USP17L23, RP11-208P4.1, CYP4F8, RP11-104H15.12, ERVW-2, PRR30, PEX26, TUBB4A, DMP1, MED15P9, CTD-2311M21.2, C5AR2, DSG3, UPB1, GABRB3, RP11-1023L17.2, HDGFL1

Transcription factor: CRX (cone-rod homeobox)
